Disease: centronuclear myopathy 2
Species: Homo sapiens
Database: Alliance of Genome Resources disease annotations
Description: An autosomal recessive centronuclear myopathy that has material basis in homozygous or compound heterozygous mutation in BIN1 on 2q14.3.
Identifier: DOID:0111220
Synonyms: autosomal recessive centronuclear myopathy 2; BIN1-RELATED CONDITION; CNM2
Parent terms: is a autosomal recessive centronuclear myopathy; is a congenital structural myopathy
Evidence codes: IAGP association of genotype and phenotype; IEA electronic annotation

Associated genes (3):
- AMPH (amphiphysin): implicated via orthology, IEA based on Amph (Dme)
- BIN1 (bridging integrator 1): implicated via orthology, IEA based on Amph (Dme), bin1b (Dre) | implicated, IAGP
- BIN2 (bridging integrator 2): implicated via orthology, IEA based on Amph (Dme)
